Disease: Retinal Dystrophy, Early Onset Severe
Species: Homo sapiens
Database: DisGeNET, curated associations
UMLS: C1858080
Class: Disease or Syndrome

Associated genes (5):
- ABCA4 (ATP binding cassette subfamily A member 4): score 0.60; GENOMICS_ENGLAND; 0 papers
- RPE65 (retinoid isomerohydrolase RPE65): score 0.39; ORPHANET; 0 papers
- LRAT (lecithin retinol acyltransferase): score 0.32; ORPHANET; 1 papers
- SPATA7 (spermatogenesis associated 7): score 0.30; ORPHANET; 1 papers
- LCA5 (lebercilin LCA5): score 0.30; ORPHANET; 1 papers
